Set: PMC3365055-pone.0037880.s010.xls-down Invasive annot-Unnamed 3
Species: Homo sapiens
Database: Enrichr library Rummagene signatures
Study: PMC3365055
Set type: gene sets mined from supplementary tables of open-access papers
Resource: https://rummagene.com/

Labelled down (72):
- ABCC3 (ATP binding cassette subfamily C member 3)
- ADAM12 (ADAM metallopeptidase domain 12)
- ADGRG1 (adhesion G protein-coupled receptor G1)
- ALX1 (ALX homeobox 1)
- AP1S2 (adaptor related protein complex 1 subunit sigma 2)
- APOE (apolipoprotein E)
- AXL (AXL receptor tyrosine kinase)
- BGN (biglycan)
- CAPN3 (calpain 3)
- CCN1 (cellular communication network factor 1)
- CCN2 (cellular communication network factor 2)
- CDH13 (cadherin 13)
- CDH2 (cadherin 2)
- CDK5R1 (cyclin dependent kinase 5 regulatory subunit 1)
- CITED1 (Cbp/p300 interacting transactivator with ED-rich tail 1)
- CLCN7 (Cl-/H+ antiporter 7)
- COL5A1 (collagen type V alpha 1 chain)
- CRISPLD2 (cysteine rich secretory protein LCCL domain containing 2)
- DCT (dopachrome tautomerase)
- DKK3 (dickkopf Wnt signaling pathway inhibitor 3)
- DSE (dermatan sulfate epimerase)
- EDNRB (endothelin receptor type B)
- EHD2 (EH domain containing 2)
- ELL2 (elongation factor for RNA polymerase II 2)
- ERBB3 (erb-b2 receptor tyrosine kinase 3)
- F3 (coagulation factor III, tissue factor)
- FBN1 (fibrillin 1)
- FGF2 (fibroblast growth factor 2)
- GALNT3 (polypeptide N-acetylgalactosaminyltransferase 3)
- GMPR (guanosine monophosphate reductase)
- GPM6B (glycoprotein M6B)
- GPR143 (G protein-coupled receptor 143)
- GPRC5B (G protein-coupled receptor class C group 5 member B)
- IRF4 (interferon regulatory factor 4)
- ITPKB (inositol-trisphosphate 3-kinase B)
- LOX (lysyl oxidase)
- LOXL2 (lysyl oxidase like 2)
- LZTS1 (leucine zipper tumor suppressor 1)
- MBP (myelin basic protein)
- MICAL2 (microtubule associated monooxygenase, calponin and LIM domain containing 2)
- MITF (melanocyte inducing transcription factor)
- MLANA (melan-A)
- MREG (melanoregulin)
- NID2 (nidogen 2)
- NRP1 (neuropilin 1)
- NUAK1 (NUAK family kinase 1)
- PDGFRB (platelet derived growth factor receptor beta)
- PHACTR1 (phosphatase and actin regulator 1)
- PIR (pirin)
- PLP1 (proteolipid protein 1)
- PLXNC1 (plexin C1)
- PMEL (premelanosome protein)
- PODXL (podocalyxin like)
- PTX3 (pentraxin 3)
- RAB38 (RAB38, member RAS oncogene family)
- RENBP (renin binding protein)
- RGS20 (regulator of G protein signaling 20)
- S100A1 (S100 calcium binding protein A1)
- SERPINE1 (serpin family E member 1)
- SLC45A2 (solute carrier family 45 member 2)
- SOX10 (SRY-box transcription factor 10)
- STC2 (stanniocalcin 2)
- TAGLN (transgelin)
- TCF4 (transcription factor 4)
- TFAP2A (transcription factor AP-2 alpha)
- TGFBI (transforming growth factor beta induced)
- THBS1 (thrombospondin 1)
- TNFRSF11B (TNF receptor superfamily member 11b)
- TNFRSF14 (TNF receptor superfamily member 14)
- TPM2 (tropomyosin 2)
- TRPM1 (transient receptor potential cation channel subfamily M member 1)
- TYRP1 (tyrosinase related protein 1)
